regulation of autophagy
Aspergillus nidulans FGSC A4, Gene Ontology annotations

Any process that modulates the frequency, rate or extent of autophagy. Autophagy is the process in which cells digest parts of their own cytoplasm.

Identifier: GO:0010506
Parent terms: is a regulation of catabolic process
Regulates: regulates autophagy
Child terms with annotated genes: negative regulation of autophagy (5); positive regulation of autophagy (10); regulation of macroautophagy (8); regulation of autophagy of mitochondrion (1)
Aspect: biological process
Evidence codes: IBA biological aspect of ancestor

Genes annotated directly (2):
- ANIA_04639 (ubiquitin-binding TORC1 subunit KOG1): involved in, IBA
- atg1 (serine/threonine protein kinase ATG1): involved in, IBA

Further genes annotated to more specific terms (16):
- ANIA_08796 (Rag GTPase GTR1)
- AN0641
- esa1
- ANIA_06590 (putative GTPase activating protein (Tsc2))
- ANIA_00953 (GTR/RAG family Ras-related GTP-binding protein)
- spt4 (transcription elongation factor SPT4)
- iml1 (GTPase-activating protein IML1)
- ANIA_09461 (protein kinase pkpB)
- ANIA_09467 (protein phosphatase 2A regulatory subunit RTS1)
- kin28 (TFIIH complex serine/threonine-protein kinase subunit KIN28)
- npr3
- ANIA_01545 (protein phosphatase 2A regulatory subunit CDC55)
- cpcB (guanine nucleotide-binding protein subunit beta)
- ANIA_04518 (WD repeat protein)
- cdcA (phosphoprotein phosphatase CDC14)
- tor (phosphatidylinositol kinase-related protein kinase torA)
